Organism: Arabidopsis thaliana
Source: Gene Ontology annotations
Aspect: molecular function
Evidence codes: EXP inferred from experiment; IEA electronic annotation

Genes annotated directly (1):
- AT5G44630 (Terpenoid cyclases/Protein prenyltransferases superfamily protein): enables, EXP PMID:15918888; IEA

GO term: alpha-zingiberene synthase activity
Catalysis of the reaction: 2-trans,6-trans-farnesyl diphosphate = zingiberene + diphosphoric acid.
Identifier: GO:0102884
Parent terms: is a carbon-oxygen lyase activity, acting on phosphates
